MRPL33 (Saccharomyces cerevisiae): relations recorded in curated interaction databases

MRPL33 interacts with CCR4 (BioGRID) [PMID 29158339]; COX20 (BioGRID) [PMID 27550809]; MRPL10 (IntAct) [PMID 24675956]; MRPL13 (IntAct) [PMID 24675956]; MRPL15 (IntAct) [PMID 24675956]; MRPL16 (IntAct) [PMID 24675956]; MRPL17 (IntAct) [PMID 24675956]; MRPL20 (IntAct) [PMID 24675956]; MRPL22 (IntAct) [PMID 24675956]; MRPL23 (IntAct) [PMID 24675956]; MRPL24 (IntAct) [PMID 24675956]; MRPL27 (IntAct) [PMID 24675956]; MRPL28 (IntAct) [PMID 24675956]; MRPL3 (IntAct) [PMID 24675956]; MRPL32 (IntAct) [PMID 24675956]; MRPL35 (IntAct) [PMID 24675956]; MRPL36 (IntAct) [PMID 24675956]; MRPL38 (IntAct) [PMID 24675956]; MRPL39 (IntAct) [PMID 24675956]; MRPL4 (IntAct) [PMID 24675956]; MRPL40 (IntAct) [PMID 24675956]; MRPL49 (IntAct) [PMID 24675956]; MRPL50 (IntAct) [PMID 24675956]; MRPL51 (IntAct) [PMID 24675956]; MRPL9 (IntAct) [PMID 24675956].
MRPL33 interacts with NAB2 (BioGRID) [PMID 19840948]; SLF1 (BioGRID) [PMID 22271760]; SSA1 (IntAct) [PMID 19536198].
MRPL33 is in a complex with MRPL1 (IntAct) [PMID 14681455, 25609543, 28154081]; MRPL10 (IntAct) [PMID 14681455, 25609543, 28154081]; MRPL11 (IntAct) [PMID 14681455, 25609543, 28154081]; MRPL13 (IntAct) [PMID 14681455, 25609543, 28154081]; MRPL15 (IntAct) [PMID 14681455, 25609543, 28154081]; MRPL16 (IntAct) [PMID 14681455, 25609543, 28154081]; MRPL17 (IntAct) [PMID 14681455, 25609543, 28154081]; MRPL19 (IntAct) [PMID 14681455, 25609543, 28154081]; MRPL20 (IntAct) [PMID 14681455, 25609543, 28154081]; MRPL22 (IntAct) [PMID 14681455, 25609543, 28154081]; MRPL23 (IntAct) [PMID 14681455, 25609543, 28154081]; MRPL24 (IntAct) [PMID 14681455, 25609543, 28154081]; MRPL27 (IntAct) [PMID 14681455, 25609543, 28154081]; MRPL28 (IntAct) [PMID 14681455, 25609543, 28154081]; MRPL3 (IntAct) [PMID 14681455, 25609543, 28154081]; MRPL32 (IntAct) [PMID 14681455, 25609543, 28154081]; MRPL35 (IntAct) [PMID 14681455, 25609543, 28154081]; MRPL36 (IntAct) [PMID 14681455, 25609543, 28154081]; MRPL37 (IntAct) [PMID 14681455, 25609543, 28154081]; MRPL38 (IntAct) [PMID 14681455, 25609543, 28154081]; MRPL39 (IntAct) [PMID 14681455, 25609543, 28154081]; MRPL4 (IntAct) [PMID 14681455, 25609543, 28154081]; MRPL40 (IntAct) [PMID 14681455, 25609543, 28154081]; MRPL44 (IntAct) [PMID 14681455, 25609543, 28154081]; MRPL49 (IntAct) [PMID 14681455, 25609543, 28154081].
MRPL33 is in a complex with MRPL50 (IntAct) [PMID 14681455, 25609543, 28154081]; MRPL51 (IntAct) [PMID 14681455, 25609543, 28154081]; MRPL9 (IntAct) [PMID 14681455, 25609543, 28154081].